# Partial deletion of Y

Organism: Homo sapiens
Source: Enrichr library Rare Diseases GeneRIF ARCHS4 Predictions
Set type: genes associated with a disease
Resource: https://www.ncbi.nlm.nih.gov/gene/about-generif

Genes (200):
NMUR2, FASN, ATP2C1, TRPV6, ARHGEF37, TM7SF2, NUMA1, AIDA, CDC42BPB, POLR1A, HOXB13, ZNF462, PRKD1, RNF8, TRPM8, ATN1, ST14, VWA2, PGC, SCYL1, CYB561, CDK19, NFIX, PCNX3, TTC39C,
VGLL4, ESRP2, ABHD17C, GKN2, FOLH1, MANSC1, VDAC1, SLC26A1, AMD1, SYTL2, DENND4C, MARK2, PRPF8, CEBPG, CANT1, MEN1, SYNGR2, BCAM, EIF4G1, TDRD1, SLC9A2, ANKRD34A, SLC45A3, KLK4, SPTBN2,
TFF2, SLC30A4, PRRC2B, ANXA10, SPON2, RP11-40A7.2, MME, GPR137, GOLM1, C9orf152, ARFGEF3, DAZ4, ESRP1, CREB3L4, GPRIN2, VSIG2, TBC1D9B, TJP1, NPR2, SRMS, STEAP1, RFLNA, SORD, RBCK1, C1orf116,
MLPH, TRIB1, USP54, WNK2, ARHGAP6, HID1, CRISP3, PHF12, ACP3, TMPRSS2, TRGV9, HOXA13, FAM177B, CRYBG1, CMBL, AFF1, TTC6, STARD10, BIK, GALNT3, SUCLG2, CTSE, SEC16A, S100P, PLXNB2,
CGREF1, SPATA20, MTCL2, MCCC2, SLC44A4, LYPD6B, IFRD2, ZNF385B, MAOA, CLDN18, CDH1, KIAA1217, RASL11A, CHRNA2, DAG1, CDCA4P4, ACADVL, LRRC75A, FGFRL1, FOXA1, CLUH, HPN, PLPP1, ANKRD17, PLXNB3,
RILPL1, MUC1, CWH43, SSTR5, OVOL2, PRUNE2, FOXA3, PROM2, CLDN23, FLNB, GATA2, STEAP2, PTPRF, KCNK5, ADISSP, RP11-39E3.5, RALGAPA2, TFF1, MYO6, MYC, RP11-627K11.3, CHD6, RP13-1032I1.10, ABHD2, SIM2,
SACK1H, NETO1, ACACA, CLDN8, PRRC2A, CASZ1, TBX3, EEF2, GRHL2, MAML3, TUFM, ADAM2, SOWAHB, KLK2, EPN3, NCAM2, RAD23B, MKNK2, PRAC1, LRRC31, MLXIP, SIPA1L3, TMEM187, HDLBP, ERGIC1,
RAB20, AGR2, RP11-810K23.10, AKR7A3, EEF1A2, CACNA1B, CHPT1, GRB10, TANC1, RERE, MIA3, VPS51, ECPAS, SDR16C5, SETD7, EHF, DOP1B, HOMER2, PPFIA2, TMEM238L, SH3RF1, NKX3-1, ARHGAP35, SPDEF, SHROOM3
